# RP11-773H22.4

Organism: Homo sapiens
Source: miEAA, NPInter mature

microRNAs (3):
- hsa-miR-145-3p
- hsa-miR-5195-3p
- hsa-miR-670-5p
